Organism: Homo sapiens
Source: Harmonizome dataset PhosphoSitePlus Substrates of Kinases
Set type: kinase
Association: substrate-kinase associations from low-throughput or high-throughput phosphoproteomics data
Measurement: association by data aggregation

Genes (9):
- GSK3B (glycogen synthase kinase 3 beta)
- HSF1 (heat shock transcription factor 1)
- KRT8 (keratin 8)
- MAPK1 (mitogen-activated protein kinase 1)
- MAPK3 (mitogen-activated protein kinase 3)
- MYOD1 (myogenic differentiation 1)
- PPARG (peroxisome proliferator activated receptor gamma)
- RAF1 (Raf-1 proto-oncogene, serine/threonine kinase)
- TAL1 (TAL bHLH transcription factor 1, erythroid differentiation factor)

Gene list: MAP2K1
mitogen-activated protein kinase kinase 1. The protein encoded by this gene is a member of the dual specificity protein kinase family, which acts as a mitogen-activated protein (MAP) kinase kinase. MAP kinases, also known as extracellular signal-regulated kinases (ERKs), act as an integration point for multiple biochemical signals. This protein kinase lies upstream of MAP kinases and stimulates the enzymatic activity of MAP kinases upon wide variety of extra- and intracellular signals. As an essential component of MAP kinase signal transduction pathway, this kinase is involved in many cellular processes such as proliferation, differentiation, transcription regulation and development. [provided by RefSeq, Jul 2008] (NCBI Entrez Gene Database, 5604)
Link: http://www.ncbi.nlm.nih.gov/gene/5604
